# leucine-tRNA ligase activity

Organism: Gallus gallus
Source: Gene Ontology annotations
Aspect: molecular function
Evidence codes: IBA biological aspect of ancestor; IEA electronic annotation

Catalysis of the reaction: leucine + ATP + tRNA(Leu) = AMP + diphosphate + 2 H+ + Leu-tRNA(Leu).

Genes annotated directly (2):
- LARS (leucyl-tRNA synthetase): enables, IEA; IBA
- LARS2 (leucyl-tRNA synthetase 2, mitochondrial): enables, IEA; IBA

Identifier: GO:0004823
Synonyms: leucyl-tRNA synthetase activity
Parent terms: is a aminoacyl-tRNA ligase activity
